Organism: Homo sapiens
Source: ChEA3 tissue library, all tissues
Content: genes co-expressed with the factor in samples of this tissue

Co-expressed genes (300):
SCAF1, U2AF2, CIC, NACC1, HNRNPUL1, ZNF865, SLC4A2, INTS1, TAOK2, SCRIB, UPF1, GNB2, KHSRP, STRN4, MOGS, KLF16, FBXL19, ATXN2L, ACTN4, PRRC2A, PRR12, CENPB, PTBP1, TRIM28, AKT1,
AKT1S1, BAG6, NCOR2, TMEM259, CARM1, REXO1, ANAPC2, BCL9L, PPP6R1, PRKCSH, SYMPK, CLUH, SF3A2, TRAF7, DCAF15, SEPTIN9, INPPL1, GANAB, HNRNPL, FBRS, NELFB, CAPNS1, PHRF1, ATXN7L3, PCNX3,
CLPTM1, KDM5C, CNOT3, GATAD2A, RAB35, BTBD2, IRAK1, SLC2A4RG, APH1A, ANKRD52, SMG5, ZC3H7B, SDF4, RAVER1, SZRD1, PIEZO1, ATN1, CHERP, ARFGAP1, MINK1, CSNK1G2, MAZ, LMNB2, XAB2, MTA1,
EPHB4, SBF1, HDGF, RPS6KA4, CAPN15, MGAT4B, BCAR1, TNRC18, EIF4G1, PTPN23, DNM2, SNRNP70, PBX2, ZNF598, FBRSL1, PRPF19, SENP3, SF1, AGRN, AP3D1, CCAR2, SART1, GIPC1, LASP1, SUPT6H,
CEP170B, PTPA, LZTS2, CPSF1, PPP1R12C, LRP5, ZNF787, MAFK, CLASRP, PLXNB2, CNOT12, GSK3A, ACIN1, INF2, POM121, VARS1, EEF2, OGFR, PES1, MLLT1, POLRMT, KMT2B, NOP9, SKI, SETD1A,
RUSF1, DVL1, SLC39A7, EIF3B, CDC42EP1, HCFC1, IRF2BP1, SEC61A1, DVL3, SACK1H, SUPT5H, ZDHHC5, DHX37, ZNF768, MED25, HIRA, PKN1, LRRC59, ZNF316, NCLN, NDST1, PTMS, RAB5C, ZDHHC8, TFE3,
REPIN1, NUCB1, GCN1, TMEM250, EPN1, RANGAP1, RAI1, BSG, LRFN4, CHPF2, NIBAN2, ATAD3A, RP11-958N24.1, LONP1, SREBF1, POLR2A, SMPD4, ABL1, BAX, NFE2L1, NDOR1, SRF, DAPK3, SPINDOC, CLCN7,
GAK, CAPN1, GRINA, USF2, RAB1B, CDC42BPB, SBNO2, ZNF777, MYBBP1A, FLII, PLCB3, KIAA2013, YKT6, SRCAP, TMEM63B, MYO1C, TTYH3, CIZ1, RNF40, MYH9, UBTF, PSMD3, PKD1P1, EML3, INO80E,
TAF15, PNPLA6, RRBP1, PXN, SEC16A, FBXL6, DDX54, PIK3R2, SMARCD2, MAP2K2, PGAP6, SLC38A10, TCF3, SRRT, WIZ, TKT, PLOD3, SLC12A4, ISY1-RAB43, ZBTB12, ADAM15, UBA1, HDAC7, SRRM2, SMARCD1,
LMF2, SREBF2, ULK1, SH3BP5L, CTDNEP1, COL18A1, TMEM184B, ZMIZ2, SAMD4B, CPSF7, SIN3B, TAF1C, SLC1A5, FKBP10, LENG8, HDLBP, FOXP4, PPP1R14B, CDC37, INCENP, FGFRL1, NEURL4, WDR81, CHPF, ILF3,
DAZAP1, SELENON, DHX34, TBC1D9B, PKM, RHBDF1, ZYX, MAP3K11, FLNA, UBE2M, DUS1L, LMNA, GIT1, CCDC71, TPD52L2, NECTIN2, ATP13A1, EIF4H, PLCG1, AP1S1, GTF3C1, MAPKAPK2, LSR, PPP1R9B, WDR1,
MBD3, USP19, FUS, AXIN1, SURF4, CTDSP1, ZNF282, P4HB, USP5, CERS2, PACS1, SLC52A2, MGRN1, HSF1, SLC27A4, FSCN1, LDB1, FURIN, SKIC2, MXD4, KDELR1, AMDHD2, DHX38, GAA, PRKACA

Transcription factor: ERF (ETS2 repressor factor)
